Relations of Homo sapiens SATB2 in curated interaction databases, through Pathway Commons

SATB2 interacts with ACTC1 (BioGRID) [PMID 30890647]; AIM2 (IntAct/BioGRID) [PMID 25665578]; AKAP8 (DIP) [PMID 23995757]; ARHGEF12 (BioGRID) [PMID 29467281]; ASB3 (IntAct/BioGRID) [PMID 28514442, 33961781]; ASH2L (DIP) [PMID 23995757]; BCOR (BioGRID) [PMID 26687479]; BPTF (DIP) [PMID 23995757]; BRD3 (BioGRID) [PMID 30554943]; C17orf49 (DIP) [PMID 23995757]; C1QTNF8 (BioGRID) [PMID 33961781]; C6orf141 (IntAct/BioGRID) [PMID 28514442, 33961781]; CALML3 (BioGRID) [PMID 33961781]; CCT8L2 (BioGRID) [PMID 33961781]; CDKN2AIP (BioGRID) [PMID 33961781]; CHD3 (BioGRID) [PMID 28977666]; CIC (BioGRID) [PMID 29844126]; CPNE5 (IntAct/BioGRID) [PMID 28514442]; CRYAA (BioGRID) [PMID 33961781]; CRYBG2 (BioGRID) [PMID 33961781]; CTCF (IntAct/BioGRID) [PMID 24981860]; CXCL5 (IntAct) [PMID 33179750]; CXXC1 (DIP) [PMID 23995757]; DISC1 (IntAct) [PMID 31413325]; DPY30 (IntAct/DIP) [PMID 23995757].
SATB2 interacts with ELAVL1 (BioGRID) [PMID 19322201]; ELF5 (IntAct/BioGRID) [PMID 35140242]; ELK3 (IntAct/BioGRID) [PMID 35140242]; ERG (IntAct/BioGRID) [PMID 35140242]; ETV7 (IntAct/BioGRID) [PMID 35140242]; FEV (IntAct/BioGRID) [PMID 35140242]; FHIP1B (IntAct) [PMID 34882091]; FOXA1 (IntAct/BioGRID) [PMID 25609649]; FOXA2 (IntAct/BioGRID) [PMID 25609649]; FOXA3 (IntAct/BioGRID) [PMID 25609649]; FOXB1 (IntAct/BioGRID) [PMID 25609649]; FOXC1 (IntAct/BioGRID) [PMID 25609649]; FOXC2 (IntAct/BioGRID) [PMID 25609649]; FOXD3 (IntAct/BioGRID) [PMID 25609649]; FOXE1 (IntAct/BioGRID) [PMID 25609649]; FOXF1 (IntAct/BioGRID) [PMID 25609649, 33961781]; FOXG1 (IntAct/BioGRID) [PMID 25609649]; FOXI1 (IntAct/BioGRID) [PMID 35140242]; FOXI2 (IntAct/BioGRID) [PMID 25609649]; FOXJ2 (IntAct/BioGRID) [PMID 25609649]; FOXK2 (IntAct/BioGRID) [PMID 25609649]; FOXL1 (IntAct/BioGRID) [PMID 25609649, 35140242]; FOXN1 (IntAct/BioGRID) [PMID 25609649]; FOXO1 (IntAct/BioGRID) [PMID 25609649]; FOXP1 (IntAct/BioGRID) [PMID 25609649].
SATB2 interacts with FOXP3 (IntAct/BioGRID) [PMID 25609649]; FOXQ1 (IntAct/BioGRID) [PMID 25609649]; FOXS1 (IntAct/BioGRID) [PMID 25609649]; GATA1 (IntAct/BioGRID) [PMID 35140242]; GATA2 (IntAct/BioGRID) [PMID 35140242]; GATA3 (IntAct/BioGRID) [PMID 35140242]; GLI4 (BioGRID) [PMID 33961781]; GRHL1 (IntAct) [PMID 35013237]; GUSBP5 (BioGRID) [PMID 33961781]; HAPSTR1 (BioGRID) [PMID 33660365]; HCFC1 (DIP) [PMID 23995757]; HDAC1 (BioGRID) [PMID 18333962, 34709266, 35271311]; HDAC2 (BioGRID) [PMID 35271311]; HMGXB4 (DIP) [PMID 23995757]; HNF1B (IntAct/BioGRID) [PMID 35140242]; HNF4A (IntAct/BioGRID) [PMID 35140242]; HOXB2 (IntAct) [PMID 35016035]; HSFY1 (IntAct/BioGRID) [PMID 28514442, 33961781]; HSFY2 (IntAct/BioGRID) [PMID 28514442, 33961781]; IFNL1 (IntAct) [PMID 33179750]; IL3 (IntAct) [PMID 33179750]; IL31 (IntAct) [PMID 33179750]; IRF1 (IntAct/BioGRID) [PMID 35140242]; IRF4 (IntAct/BioGRID) [PMID 35140242]; JUN (IntAct/BioGRID) [PMID 25609649].
SATB2 interacts with KDM1A (BioGRID) [PMID 34709266]; KDM5C (BioGRID) [PMID 33961781]; KLF3 (IntAct/BioGRID) [PMID 35140242]; KLHL20 (IntAct/BioGRID) [PMID 26186194, 28514442, 33961781]; KMT2B (DIP) [PMID 23995757]; L3MBTL1 (IntAct/BioGRID) [PMID 28514442, 33961781]; LHX1 (IntAct/BioGRID) [PMID 35140242]; LHX2 (IntAct/BioGRID) [PMID 35140242]; LHX3 (IntAct/BioGRID) [PMID 35140242]; LHX4 (IntAct/BioGRID) [PMID 35140242]; LHX6 (IntAct/BioGRID) [PMID 26186194, 28514442, 33961781]; MAGEA10 (IntAct/BioGRID) [PMID 26186194, 28514442, 33961781]; MAGEA8 (BioGRID) [PMID 33961781]; MAGEA9 (BioGRID) [PMID 33961781]; MAGEA9B (BioGRID) [PMID 33961781]; MED17 (BioGRID) [PMID 33961781]; MKRN2 (BioGRID) [PMID 32460013]; MORF4L2 (IntAct/BioGRID) [PMID 28514442, 33961781]; MTA2 (DIP/BioGRID) [PMID 18333962, 23995757]; MYB (IntAct/BioGRID) [PMID 35140242]; NANOG (BioGRID) [PMID 26687479]; NCAPH2 (IntAct/BioGRID) [PMID 28514442, 33961781]; NFIA (IntAct/BioGRID) [PMID 35140242]; NFIB (IntAct/BioGRID) [PMID 35140242]; NFIC (IntAct/BioGRID) [PMID 35140242].
SATB2 interacts with NFIX (IntAct/BioGRID) [PMID 35140242]; NKX2-1 (BioGRID) [PMID 28192407]; NR1D2 (IntAct/BioGRID) [PMID 28514442, 33961781]; NR3C1 (BioGRID) [PMID 31182584]; PARP1 (BioGRID) [PMID 34079125]; PAX2 (IntAct/BioGRID) [PMID 35140242]; PAX5 (BioGRID) [PMID 25609649]; PAX6 (IntAct/BioGRID) [PMID 35140242]; PAX7 (IntAct/BioGRID) [PMID 35140242]; PAX8 (IntAct/BioGRID) [PMID 35140242]; PAX9 (IntAct/BioGRID) [PMID 35140242]; PCGF1 (BioGRID) [PMID 26687479]; PHIP (BioGRID) [PMID 31911655]; PIAS1 (HPRD) [PMID 14701874]; PLK1 (IntAct/BioGRID) [PMID 24981860, 28514442, 33961781]; POLR2J2 (BioGRID) [PMID 32296183]; POLR2J3 (IntAct/BioGRID) [PMID 32296183]; PRSS3 (IntAct/BioGRID) [PMID 24981860]; PYHIN1 (IntAct/BioGRID) [PMID 25665578]; QPRT (IntAct/BioGRID) [PMID 26186194, 28514442, 33961781]; RAB3IL1 (IntAct/BioGRID) [PMID 25416956]; RAD51B (BioGRID) [PMID 33961781]; RBBP4 (DIP) [PMID 23995757]; RBBP5 (DIP) [PMID 23995757]; RBPJ (IntAct/BioGRID) [PMID 25609649].
SATB2 interacts with RCOR1 (BioGRID) [PMID 34709266]; RFPL4B (IntAct/BioGRID) [PMID 26186194, 28514442, 33961781]; RNF212 (BioGRID) [PMID 33961781]; S100A2 (BioGRID) [PMID 33961781]; S100A4 (BioGRID) [PMID 33961781]; SATB1 (IntAct/BioGRID) [PMID 24981860, 33961781]; SELENBP1 (BioGRID) [PMID 33961781]; SHARPIN (BioGRID) [PMID 33961781]; SMARCA1 (DIP) [PMID 23995757]; SMARCA5 (DIP) [PMID 23995757]; SOX15 (IntAct/BioGRID) [PMID 35140242]; SOX17 (IntAct/BioGRID) [PMID 35140242]; SOX2 (IntAct/BioGRID) [PMID 35140242]; SOX5 (IntAct/BioGRID) [PMID 35140242]; SOX6 (IntAct/BioGRID) [PMID 35140242]; SOX7 (IntAct) [PMID 35016035]; SP7 (IntAct/BioGRID) [PMID 35140242]; SSRP1 (BioGRID) [PMID 35271311]; SUV39H1 (BioGRID) [PMID 36129980]; TBR1 (IntAct/BioGRID) [PMID 35140242]; TBX19 (BioGRID) [PMID 33961781]; TBXT (IntAct/BioGRID) [PMID 35140242]; TEAD1 (IntAct/BioGRID) [PMID 35140242]; TEAD2 (IntAct/BioGRID) [PMID 25609649]; TGM1 (BioGRID) [PMID 33961781].
SATB2 interacts with TLX1 (IntAct/BioGRID) [PMID 35140242]; TLX2 (IntAct/BioGRID) [PMID 35140242]; TLX3 (IntAct/BioGRID) [PMID 35140242]; TP53 (BioGRID) [PMID 34795231]; TP63 (IntAct) [PMID 20829881]; TRIM47 (IntAct/BioGRID) [PMID 24981860, 33961781]; TRIM67 (BioGRID) [PMID 36215168]; USP44 (BioGRID) [PMID 32076268]; VIRMA (BioGRID) [PMID 29507755]; VSX1 (IntAct/BioGRID) [PMID 35140242]; WDR5 (DIP) [PMID 23995757]; ZBTB24 (BioGRID) [PMID 33961781]; ZMYM2 (BioGRID) [PMID 32891193]; ZNF462 (DIP) [PMID 23995757].